GO term: dendritic spine development
Species: Danio rerio
Database: Gene Ontology annotations
Description: The process whose specific outcome is the progression of the dendritic spine over time, from its formation to the mature structure. A dendritic spine is a protrusion from a dendrite and a specialized subcellular compartment involved in synaptic transmission.
Identifier: GO:0060996
Parent terms: is a anatomical structure development; part of dendrite development
Child terms with annotated genes: dendritic spine morphogenesis (1)
Aspect: biological process
Evidence codes: ISS sequence or structural similarity

Genes annotated directly (2):
- ephb3a (eph receptor B3a): involved in, ISS
- srgap2 (SLIT-ROBO Rho GTPase activating protein 2): involved in, ISS
